positive regulation of hematopoietic stem cell proliferation (GO:1902035)
Mus musculus, miEAA, GO Annotations indirect mature

microRNAs (31):
mmu-miR-1192 mmu-miR-1195 mmu-miR-141-3p mmu-miR-146a-5p mmu-miR-148a-3p mmu-miR-17-5p mmu-miR-19b-3p mmu-miR-200a-3p mmu-miR-208a-5p mmu-miR-24-3p mmu-miR-26a-5p mmu-miR-290a-5p mmu-miR-292a-5p mmu-miR-3089-5p mmu-miR-3095-5p mmu-miR-324-3p mmu-miR-340-5p mmu-miR-346-5p mmu-miR-34b-5p mmu-miR-362-5p mmu-miR-3961 mmu-miR-495-3p mmu-miR-5101 mmu-miR-665-3p mmu-miR-669h-3p
mmu-miR-669k-3p mmu-miR-679-5p mmu-miR-758-3p mmu-miR-804 mmu-miR-873a-5p mmu-miR-98-5p
